# NCLN

Organism: Homo sapiens
Source: Harmonizome dataset Pathway Commons Protein-Protein Interactions
Set type: interacting protein
Association: protein-protein associations from low-throughput or high-throughput protein-protein interaction data
Measurement: association by data aggregation

nicalin.  (NCBI Entrez Gene Database, 56926)

Genes (365):
DNAJB12, CAD, LMBR1, RAB7A, COX6C, MED25, SLC25A4, TUFM, IPO7, CIP2A, YWHAG, VPS4A, ACSL4, AFG3L2, TNPO1, AGPS, KHSRP, YME1L1, PSMD2, LRRK2, NOMO3, VCP, TRAFD1, TUBG1, UBE3C,
PSMC6, NDUFB4, ACTA1, RPL14, MED14, DDB1, SPTLC2, CERS1, PSMD6, FARSA, RPL12, MDN1, CLPX, IPO8, TUBA1A, PTOV1, SRP72, SLC25A22, AP3B1, RAB8A, SRP68, CLCC1, B3GNT1, HECTD1, RPL3,
TUBA1B, TMEM161A, DIAPH1, SUCLA2, KPNB1, SLC25A1, LDHB, MCM3, TM9SF4, DNAJA1, MTHFD2, PIKFYVE, FAF2, RPS7, SMC3, FAR1, HK1, STT3A, RFC3, RPS27, CDK2, SF3B2, MTDH, MYO1B, ACSL1,
SLC25A6, RAB2A, COQ8A, RUVBL1, MYL1, SLC3A2, STT3B, PKM, PFKP, NEDD8, RPS3, DDX20, ARFGEF2, ATP1A1, RTN4, POLR2B, GPAT4, GCN1, IGHA1, HUWE1, POLD1, EEF1G, BCAP31, HLA-C, CCT3,
HSPD1, MED12, MED4, DPM1, HACD3, NTPCR, CYFIP1, RPN1, TRIP13, FDFT1, RPS16, SUMO1, MTX1, MED23, DDX5, POLR2A, CYB5R3, ESYT1, RPL11, CDK19, SCO2, EPHX1, PYCR1, PTCD3, RPS14,
MED15, NUP160, ACTR1B, HNRNPH3, PGRMC1, CNP, OSBPL8, RPS20, VAT1, DYNC1LI2, TUBB4B, ATP5PB, HSD17B12, COPE, MMS19, SCFD1, ARFGEF1, PTGS2, TIMM50, MED13, RPS23, DHCR7, SRPRB, RPL10A, SLC7A5,
RAB5B, PHB1, MED26, ACSL5, LDHA, RPS11, KIF2A, NUP133, SAMHD1, ILF3, KLHDC2, UBC, HSPA8, ARF6, NUP210, ATP2B4, SEC22B, MED29, H2BC3, COPB2, MED9, ATR, GDPD1, ATP5F1A, LBR,
THOC1, ACSL3, PRKAR2A, MED20, TNFRSF14, NOMO1, LRRC59, MYL6, DDOST, TMX1, RPLP0, LETM1, TRIM28, PHGDH, LDHAL6A, MSH5, NUCLEOLIN, SSR4, YWHAQ, TTI1, ABCE1, CLPB, YWHAZ, DNAJA2, TP53,
HM13, IPO5, ESYT2, SMC1A, NDUFS2, ALDH8A1, GLUD1, EEF2, PGRMC2, ATAD3A, SF3B3, PGM3, DYNC1H1, DYNC1I2, PSMD5, VAC14, EFTUD2, H2AC19, LRPPRC, TOR1AIP1, MED27, NOMO2, RPS15A, PPT1, TFRC,
YWHAE, MED13L, MOGS, IGKC, MED24, RAB4A, GTF2I, CLPTM1, NOP58, WASF1, CSTF1, ATP5F1B, WASF2, KPNA2, SEC61A1, RPS5, NSDHL, PYGB, RAB14, NUP205, RAI14, SLFN5, PTPN1, HSPB1, RAB6A,
CANX, DHRS7, PTGES2, APMAP, AP2M1, ATP5PO, COPG2, TBC1D15, ATP1B3, DDX3X, TBCD, AIFM1, LAS1L, CAPRIN1, PRPF6, PYCR2, RPS19, COPB1, NLRX1, GOLGA2, ATP5F1C, HNRNPR, CCNC, PPP6C, GNPAT,
HELLS, SLC25A3, NAT1, MED17, RPL24, FBXO6, CAMK2G, PRKDC, XPO5, DYNC1LI1, NIPSNAP1, COMT, PGAM5, RO60, XPO1, MSH2, TUBA1C, SLC25A5, NDUFS3, RBM39, SPTLC1, MON2, CKAP5, RPS8, MED8,
EIF3L, RPL23A, DIS3, SCCPDH, HEATR1, MYO1D, WRNIP1, TOMM70, SLC25A11, TMED9, AP1G2, NUP93, MED16, RPL23, LMAN2, MYO1C, COPA, ACTG1, EMD, HSPA1B, AUP1, WDR5, DPM3, CYP51A1, RPS3A,
ALDH3A2, PCNA, RPL19, SCAMP3, RPS4Y1, CYFIP2, MAGED2, RAD23B, SAP18, RDH13, RDH11, HAX1, CALML5, LRRC47, ATAD3B, SFXN1, DHRS7B, SACM1L, TRAP1, FANCD2, SPAG5, ACLY, ATP2A2, IQGAP3, RPS2,
LPCAT1, SENP3, NUP107, DHX16, HADHA, RPL13, UNC45A, YWHAB, RAB11A, RAB5C, ARL8B, CCT5, AKAP8L, SMAP1, RACK1

Link: http://www.ncbi.nlm.nih.gov/gene/56926
